Organism: Drosophila melanogaster
Source: Gene Ontology annotations
Aspect: biological process
Evidence codes: IBA biological aspect of ancestor; IDA direct assay; IEA electronic annotation; IMP mutant phenotype; ISS sequence or structural similarity; NAS non-traceable author statement

Genes annotated directly (10):
- Gbp1 (Growth-blocking peptide 1): involved in, IMP PMID:26928023
- Ir76b (Ionotropic receptor 76b): involved in, IMP PMID:28099851; IDA PMID:34867202
- Lamtor1 (Late endosomal/lysosomal adaptor, MAPK and MTOR activator 1): involved in, IMP PMID:20381137; NAS PMID:20381137; IEA; IBA
- Lamtor2 (Late endosomal/lysosomal adaptor, MAPK and MTOR activator 2): involved in, IMP PMID:20381137; NAS PMID:20381137; ISS; IBA
- Lamtor3 (Late endosomal/lysosomal adaptor, MAPK and MTOR activator 3): involved in, IMP PMID:20381137; NAS PMID:20381137; ISS; IBA
- Lamtor4 (Late endosomal/lysosomal adaptor, MAPK and MTOR activator 4): involved in, NAS PMID:20381137; IMP PMID:22980980; IEA; IBA
- Lamtor5 (Late endosomal/lysosomal adaptor, MAPK and MTOR activator 5): involved in, NAS PMID:20381137; IMP PMID:22980980; IBA
- RagC-D (Ras-related GTP binding C/D): involved in, IMP PMID:20381137
- raptor (raptor): involved in, IBA
- S6k (Ribosomal protein S6 kinase): involved in, IDA PMID:11862217; IDA PMID:38514639

Complexes and other annotated entities (1):
- Ragulator complex: involved in, NAS PMID:20381137

Further genes annotated to more specific terms (3):
- Sesn (Sestrin)
- CG11596 (uncharacterized protein)
- JhI-21 (Juvenile hormone Inducible-21)

GO term: cellular response to amino acid stimulus
Any process that results in a change in state or activity of a cell (in terms of movement, secretion, enzyme production, gene expression, etc.) as a result of an amino acid stimulus. An amino acid is a carboxylic acids containing one or more amino groups.
Identifier: GO:0071230
Synonyms: cellular response to amino acid
Parent terms: is a response to amino acid; is a cellular response to acid chemical
Child terms with annotated genes: cellular response to methionine (1); cellular response to L-leucine (2)
